# water

Organism: Homo sapiens
Source: DSigDB
Evidence: text mining of abstracts

Genes named with it (196):
- YWHAG: PMID 22827337, 23097457, 23355742, 22899242, 19906423, 23115241
- CDK20: PMID 20628826, 20972423, 20436223, 21173143, 21411563, 20350780
- COX8C: PMID 23616561, 20519508, 22013073, 24769642, 24225419, 21821701
- RAF1: PMID 22935974, 21613978, 22999872, 20731071, 20234003, 24158481
- SMAD2: PMID 23864386, 21490324, 21944279, 21159776, 22179544, 23242502
- CDK4 (cyclin dependent kinase 4): PMID 20162636, 19876716, 23567489, 23536271, 20221783, 20060605
- PLAU: PMID 20661279, 24107967, 21917935, 24778213, 24022366, 20038670
- CDKN2A: PMID 21963362, 24952599, 24167620, 24654467, 21738007, 21080497
- NRAS: PMID 19966803, 23419283, 21779504, 20145173, 21858158, 22758774
- PIK3CD: PMID 24041865, 22554925, 22798500, 22662154, 21331593, 21772091
- KDR: PMID 22890153, 24239714, 23142289, 22759068, 19888602, 23454747
- MAPK8IP2: PMID 20645049, 23123629, 23365451, 21618584, 21749326, 20799280
- F2RL1: PMID 22505524, 21535396, 21535396, 21576245, 20806405, 20806405
- RUNX2: PMID 21546758, 22337141, 21048317, 22298955, 23159876, 24531206
- WDR77 (WD repeat domain 77): PMID 22588934, 19816767, 20501873, 21472355, 21173143, 21658389
- TACR2: PMID 23206710, 20676992, 20951791, 21454669, 23928863, 21463876
- EIF4A1: PMID 22904067, 23770856, 23472659, 20691769, 23759595, 24726367
- MMP13: PMID 21337395, 20524115, 20524115, 21205837, 20131257, 22924547
- AURKB: PMID 21322760, 24091291, 22593153, 23914800, 19843173, 22776648
- GJA1: PMID 23348924, 24492000, 24492000, 20093193, 20093193, 21511298
- JAK2: PMID 22401280, 22401280, 24069558, 20032210, 21672929, 21430070
- CDK1: PMID 21533207, 20219976, 20974849, 20974849, 21041626, 24068923
- TYRP1: PMID 23443656, 21411731, 22951731, 22110382, 24782327, 21283538
- CAV3: PMID 20458363, 24567358, 24486585, 22654794, 23807697, 20093193
- HSPB2: PMID 20557877, 21530534, 21530534, 23486111, 20209605, 20209605
- GFAP: PMID 24619236, 21076937, 21087641, 24188029, 24666402, 21214247
- PRRT2: PMID 20215087, 20565902, 22820248, 21345975, 23348924, 22846224
- INS: PMID 20181607, 23665919, 23443684, 24325838, 22238455, 21437272
- PTK2B: PMID 21321993, 21297378, 22068423, 22446104, 24898257, 23469561
- MTR (5-methyltetrahydrofolate-homocysteine methyltransferase): PMID 23227967, 20443170, 20832291, 20079437, 23092321, 22377454
- BCL2: PMID 22280356, 22198481, 20176802, 23123629, 23577223, 23677851
- CASP9: PMID 22649101, 21710101, 23085435, 21442306, 23926438, 20346929
- BDNF-AS: PMID 23346360, 21248106, 23300985, 21849472, 21812872, 22548193
- POMC: PMID 20676992, 21576930, 22353545, 21129045, 21209207, 21038657
- GPX1: PMID 20874228, 23226517, 23333069, 23220262, 24246008, 24486341
- VEGFA: PMID 21839079, 22068423, 24535656, 22453767, 23825153, 22593188
- INSR: PMID 24062690, 19580456, 21257723, 22649417, 22132213, 23899566
- MAP2K2: PMID 21049563, 24801600, 24432690, 22549869, 24311457, 24948605
- OPTN: PMID 21176394, 23443656, 20118276, 20448351, 23197259, 22666564
- DECR1: PMID 22721649, 22593545, 21978883, 22751303, 21176887, 22933112
- IDE: PMID 21425410, 23926100, 24382167, 22399805, 24248537, 23582741
- CBL: PMID 24898257, 22646994, 19626423, 23628590, 23028384, 20955697
- COG3: PMID 23207793, 20859831, 21176117, 20731071, 20234003, 22858857
- IL10: PMID 22308309, 23442647, 21145320, 23616580, 20438703, 22184725
- LEP: PMID 19671839, 19626423, 23932941, 20032210, 21652728, 24560890
- ASRGL1: PMID 23302431, 25063094, 23906375, 20204736, 22417000, 22013073
- NFKB2: PMID 22475093, 23549102, 23342974, 23168173, 22553066, 23671130
- CYP2C8: PMID 21250784, 23485457, 22111840, 22111840, 19805408, 23835530
- RNASEH2A: PMID 22260666, 24981864, 21147958, 21147958, 23027969, 20833374
- IL2: PMID 21371435, 20130215, 22899868, 21722762, 21722762, 21726543
- MMP1: PMID 20804863, 23291918, 20701626, 20701626, 22262460, 23993486
- CEACAM1: PMID 24947449, 24531206, 19580458, 22151351, 24111522, 23657597
- ESR1: PMID 20578216, 23471663, 24505128, 21390307, 22446103, 23152630
- IL4: PMID 21145320, 21726543, 22700973, 21989417, 22947253, 22585464
- CDT1 (chromatin licensing and DNA replication factor 1): PMID 23167606, 20657550, 22975347, 20606648, 24094550, 22613537
- DIANPH: PMID 22350265, 21453050, 22053730, 20726773, 24488174, 19758795
- TFE3: PMID 22759068, 21496277, 21658389, 21372142, 19765730, 21443522
- MXD3: PMID 22034170, 23242502, 21117034, 19890017, 20962744, 22927430
- IGF1: PMID 23029120, 22382131, 22343976, 23392098, 21595894, 23748899
- CDK2 (cyclin dependent kinase 2): PMID 22369944, 24317198, 18799330, 22610825, 25048018, 21811927
- GLI2: PMID 22410422, 22056950, 22989703, 22927445, 20828314, 21039753
- ISYNA1 (inositol-3-phosphate synthase 1): PMID 20171988, 22307672, 21507981, 23837904, 22553066, 21951063
- IL1B: PMID 21710753, 23650798, 23650798, 19958762, 19958762, 23470228
- KRT8: PMID 22827337, 21852432, 20037159, 22452884, 19925796, 21041626
- LDHA: PMID 20118622, 23677851, 23258322, 23546333, 20501873, 22099819
- HPD: PMID 24454279, 25060662, 21463297, 20036749, 20335179, 21811607
- IFNG: PMID 20542061, 24012778, 19865096, 21957737, 21606674, 21809587
- ATP6V0A2: PMID 21233129, 23847348, 20548102, 24947449, 24947449, 22907230
- MAP2K4: PMID 24320692, 24830651, 22260670, 23960075, 23341468, 21844199
- GCK (glucokinase): PMID 23725459, 22842575, 21963499, 22207314, 25038803, 23264852
- IRS4: PMID 20967757, 19834495, 20207740, 22182837, 23373714, 24810113
- TYR: PMID 20208349, 24976765, 22705713, 20460767, 20465650, 21718286
- ARHGEF7: PMID 20427764, 23727177, 21465579, 20606709, 23159337, 22140508
- FN1: PMID 20232313, 21337395, 20640990, 22363806, 22814701, 22673519
- DAND5: PMID 23159876, 21518763, 19896481, 23027183, 22609358, 21667015
- TNF: PMID 20187946, 20045024, 20640462, 24686178, 22497732, 22923292
- RHO (rhodopsin): PMID 20181607, 22912796, 20303946, 19892866, 21633982, 21620822
- TLR2: PMID 19771447, 24496237, 21402890, 21468605, 21191814, 24525621
- CXXC1: PMID 22561065, 21673011, 22926956, 23086356, 20417179, 22448095
- SERPINB2: PMID 21323683, 20074614, 20074614, 20428185, 20428185, 20886177
- PPARG: PMID 20465381, 22184505, 22445886, 21925628, 20528482, 22593188
- MAPK3: PMID 22315332, 22828134, 21985012, 21451356, 21816900, 22612533
- NGF: PMID 24427523, 24072480, 20519834, 22903500, 24146661, 24224055
- CHUK: PMID 24075781, 23275709, 21875576, 21269697, 21465579, 21712477
- ALOX5: PMID 20149856, 19837106, 19837106, 20554538, 20554538, 23696902
- F9: PMID 20587665, 20175209, 20175209, 22665038, 22796578, 21854391
- ABCA1: PMID 21927994, 23527077, 24317199, 24803665, 21539742, 21143768
- PARP2: PMID 22362888, 21964475, 21822690, 24269237, 23550021, 23001390
- NR2C2: PMID 24845721, 23623501, 24462677, 21876792, 23505428, 23547112
- VCAM1 (vascular cell adhesion molecule 1): PMID 23192592, 23064245, 23064245, 24586767, 21536098, 24370878
- DUSP8: PMID 22002183, 22002183, 20833374, 24686178, 24686178, 21058921
- ERBB3: PMID 24493648, 22178756, 24004948, 22407832, 24692179, 21320340
- PCNA: PMID 22938416, 23047528, 23047528, 24716168, 19796664, 20162636
- PNPLA3: PMID 24084329, 23424645, 21052866, 21890304, 22249107, 20339310
- MYC (MYC proto-oncogene, bHLH transcription factor): PMID 21726832, 22605478, 22605478, 23437279, 21453050, 22064518
- PTK2 (protein tyrosine kinase 2): PMID 20146670, 22241332, 21954859, 22366087, 21533871, 24510996
- MAP2K3: PMID 22164285, 21530592, 23552557, 20023695, 21841136, 20568119
- DHFR: PMID 20691686, 23831352, 21191642, 23660827, 22904036, 23119140
- PLAT: PMID 19911010, 21941083, 22435890, 20538898, 19956833, 21429569
- SETD2: PMID 21959062, 21765994, 24835245, 20578983, 20231451, 23792300
- MPO: PMID 21735232, 23936429, 24747082, 23201854, 23267070, 22914669
- GCG: PMID 23487310, 22907305, 22907305, 21356521, 20213584, 23208416
- ELF3: PMID 25040987, 21332389, 20606648, 24695557, 21817114, 21716144
- MAP3K1: PMID 22771009, 20668060, 23034881, 23261356, 20720108, 21952000
- RAC1: PMID 22384148, 22970259, 23357556, 24008728, 22718121, 21765460
- SLC25A20: PMID 20213312, 20213312, 22548193, 24288335, 24152913, 22641128
- PTEN: PMID 21196179, 21966547, 23446999, 21930937, 22565124, 22350410
- CASP8: PMID 19843174, 20118622, 20568107, 20568107, 24611016, 20817733
- STAT1: PMID 20861313, 22823229, 23359507, 20519401, 21028968, 21307288
- ERBB2: PMID 20450475, 23000339, 21930937, 19946332, 20461093, 21907803
- MMP9: PMID 20368000, 21337395, 22613415, 22613415, 22613415, 23473787
- STAT3: PMID 21374075, 22084446, 23026707, 23941825, 22401280, 23820675
- LEPR: PMID 20032210, 20486923, 20372853, 23383125, 21262273, 20204272
- TLK2: PMID 23365451, 24486378, 23928771, 25015821, 23594209, 21116650
- MTOR: PMID 22033338, 21798089, 24387247, 23113611, 21776388, 23750025
- IGF1R: PMID 22293894, 24646078, 21620944, 22343976, 21402719, 22416079
- ZNF234 (zinc finger protein 234): PMID 21572967, 21983072, 23966871, 20417179, 23468876, 20368707
- EPHB2: PMID 22365537, 24470022, 21143768, 24080449, 22214163, 20466561
- DDR2: PMID 24816560, 20463222, 20463222, 20362555, 22479211, 21937427
- PRDX2: PMID 22421358, 24288491, 20179100, 20381461, 20040885, 22261619
- HEBP1: PMID 22264143, 21286382, 24610348, 23485523, 22974544, 21250784
- MAPK14: PMID 20545206, 22388962, 20724167, 21429433, 20657550, 19925863
- EGF: PMID 22920937, 23134773, 22416276, 20731071, 20234003, 23443684
- SCARNA5: PMID 23991044, 20800650, 23523627, 22552443, 23399685, 19923918
- CBX8: PMID 22039050, 23966032, 20651333, 20446247, 21866552, 22455594
- IFNA1 (interferon alpha 1): PMID 21593379, 23911869, 24958853, 24248350, 22823229, 20334925
- ICAM1: PMID 22845610, 23418624, 21542832, 21542832, 23928188, 22099819
- TSC1: PMID 24119551, 23437279, 24070194, 20432470, 24408923, 22558107
- BCL2L1: PMID 19925863, 21647677, 23399686, 23333558, 20373469, 22953963
- MMP3: PMID 23337889, 24464212, 21364906, 23232935, 22393877, 22253074
- MITF: PMID 24976765, 21811243, 23477830, 22705713, 20460767, 20487197
- CD4: PMID 22075384, 21971580, 24942581, 21398603, 21357543, 24634491
- TLR4: PMID 25026888, 21593379, 20158268, 20158268, 24795769, 21402890
- AKR1B1: PMID 24759738, 20071336, 21443511, 22200028, 21963499, 25053989
- ARSH: PMID 22372511, 20308281, 20075861, 20460816, 22054944, 22285373
- EREG: PMID 20197764, 20542061, 20801219, 22738294, 19925796, 19925796
- PI3: PMID 22796649, 23832672, 23805779, 22846224, 22797801, 21779505
- MMP2: PMID 23471663, 23046697, 23650919, 22284833, 20506543, 22366034
- RPS6KB1: PMID 20657550, 23422279, 19925796, 24860549, 22227406, 23436801
- IL3 (interleukin 3): PMID 23409152, 21183685, 23874302, 22593198, 24948796, 19877014
- EDN1: PMID 23434582, 22099819, 22099819, 23041152, 24482377, 23701479
- PHETA1: PMID 20491655, 24113349, 22323450, 20388118, 22013073, 21334202
- MCL1: PMID 22064518, 22253918, 20607726, 23547112, 23321922, 22796578
- MAPK8: PMID 19901160, 22388962, 23365451, 24324973, 22446103, 22446103
- ROS1 (ROS proto-oncogene 1, receptor tyrosine kinase): PMID 24646246, 23443129, 23577223, 21573796, 21082265, 24206694
- IL27 (interleukin 27): PMID 20466561, 22160457, 22160457, 24316750, 24376862, 20065946
- CDH2: PMID 22068423, 22453767, 23046697, 23569259, 23569259, 20736375
- CASP3: PMID 22828134, 22280356, 21995813, 20118622, 23677851, 23258322
- HRAS: PMID 23123965, 22606359, 24742783, 24165125, 20682975, 20303012
- NSG1 (neuronal vesicle trafficking associated 1): PMID 21567397, 21368895, 21518171, 22565124, 23851027, 20813052
- ACP2 (acid phosphatase 2, lysosomal): PMID 21507981, 20521219, 24396730, 21311105, 24610459, 23205875
- ADCY8: PMID 21775607, 21665942, 20956312, 23059541, 22505646, 23902692
- MET: PMID 20403074, 24233842, 20406949, 22941268, 21716144, 23568548
- IGFBP1: PMID 20406098, 21389330, 23029120, 21257723, 22554925, 22342683
- TAOK1: PMID 22718812, 23103379, 20811986, 20430119, 22136853, 21468605
- APP: PMID 23013130, 23455075, 21691800, 22321014, 20427764, 22513874
- VIM: PMID 21384460, 23569259, 21212797, 24188029, 20841377, 22034928
- CCN2: PMID 23494140, 22710195, 21541658, 22363806, 22053730, 24641698
- IL13: PMID 20819635, 20819635, 22521964, 20798518, 21628878, 21809587
- NELFCD: PMID 23418624, 21494377, 20851927, 23171464, 22238675, 22238675
- EGFR: PMID 21270056, 21293096, 22340497, 21147846, 20196851, 23757412
- SOD1: PMID 23577223, 22903500, 23392098, 19758795, 22028271, 21126185
- CROT: PMID 21816900, 20603871, 20603871, 20395279, 21593421, 23982215
- MERTK: PMID 22392527, 22392527, 21242460, 24560890, 21427217, 21427217
- POTEF: PMID 21297378, 21738673, 22399805, 24425731, 22970259, 23086356
- SGSM3: PMID 22529971, 20633533, 23953117, 24080449, 23485787, 21985012
- CSF2: PMID 20079845, 22698984, 19716662, 22323450, 21696503, 23525515
- MAP3K5: PMID 21764682, 23776076, 23960075, 21530592, 22523077, 20843792
- HMOX1: PMID 21323683, 21286382, 24610348, 24610348, 22974544, 22974544
- ACP1: PMID 19884307, 20857401, 24599474, 20519508, 22649233, 21288197
- VIPR1: PMID 20206149, 20206149, 22463874, 20736375, 20463977, 23075684
- RASGRF1: PMID 20617206, 22827337, 24525234, 21076937, 21514418, 24550516
- PGP (phosphoglycolate phosphatase): PMID 22938416, 23258322, 22886786, 22782902, 24885890, 24727794
- MYD88: PMID 21533832, 20941850, 24285099, 24248350, 23638128, 21926109
- ROCK1 (Rho associated coiled-coil containing protein kinase 1): PMID 22942087, 23905478, 20185928, 24425731, 21305473, 24052233
- CYSLTR2: PMID 22350265, 22704538, 23467820, 21242460, 23075684, 23899566
- CD44: PMID 23053899, 21673011, 22900980, 24526308, 21283538, 21330609
- TRAPPC9 (trafficking protein particle complex subunit 9): PMID 21324364, 23718075, 23718075, 20397063, 24105737, 23874302
- SLC7A1: PMID 24484963, 21518958, 24628420, 24335959, 23633517, 19758795
- CXCL12: PMID 21463876, 22552856, 23624354, 22845908, 22688512, 22688512
- PAX3: PMID 23428843, 24197133, 23536271, 21477609, 22477361, 23060247
- POLD4: PMID 19901160, 20408143, 21371138, 22057126, 23232148, 22413916
- ACKR5: PMID 20943492, 20384770, 20384770, 21411731, 21605636, 23242502
- CYCS: PMID 22936601, 22129539, 20362630, 22649101, 23557601, 21710101
- IRF6 (interferon regulatory factor 6): PMID 22763576, 22376254, 23634700, 21593379, 24206694, 20519508
- TP53: PMID 22564472, 22342750, 21766137, 21107428, 23287739, 24889194
- F7: PMID 21058921, 23097457, 21411731, 21960346, 22954589, 21956525
- FGF13: PMID 20362555, 20362555, 20181607, 20016498, 23007470, 19958750
- AGT: PMID 20530803, 21541658, 24511122, 20433878, 20689062, 24429402
- KIT: PMID 24778765, 20499309, 22758774, 21971708, 22718121, 22566685
- CCL5: PMID 21814216, 22045664, 23565187, 21167894, 23731774, 21320340
- IL6: PMID 23026707, 21627971, 22723938, 22308309, 20656891, 23103379
- NR3C1: PMID 20448266, 21136383, 23069755, 22954589, 20368707, 23567489
- ZHX2: PMID 22886659, 23667175, 24643257, 23937224, 22767668, 22239440
- ATP8A2: PMID 23776076, 21298493, 19899077, 24908117, 21235211, 22770472
- NFKB1: PMID 23593434, 20383942, 19796664, 20107187, 20158268, 20557877
